positive regulation of viral genome replication (GO:0045070)
Mus musculus, miEAA, GO Annotations indirect mature

microRNAs (101):
mmu-miR-105, mmu-miR-106a-5p, mmu-miR-106b-5p, mmu-miR-10a-5p, mmu-miR-10b-5p, mmu-miR-1192, mmu-miR-1195, mmu-miR-1199-5p, mmu-miR-124-3p, mmu-miR-125b-2-3p, mmu-miR-129-1-3p, mmu-miR-129-2-3p, mmu-miR-129-5p, mmu-miR-134-5p, mmu-miR-139-5p, mmu-miR-146a-3p, mmu-miR-146a-5p, mmu-miR-146b-5p, mmu-miR-149-5p, mmu-miR-150-5p, mmu-miR-17-5p, mmu-miR-186-5p, mmu-miR-1894-5p, mmu-miR-1896, mmu-miR-1929-5p,
mmu-miR-1933-3p, mmu-miR-1971, mmu-miR-1981-5p, mmu-miR-1a-3p, mmu-miR-206-3p, mmu-miR-20a-5p, mmu-miR-20b-5p, mmu-miR-22-3p, mmu-miR-224-5p, mmu-miR-27a-5p, mmu-miR-290a-5p, mmu-miR-291a-3p, mmu-miR-292a-5p, mmu-miR-294-3p, mmu-miR-295-3p, mmu-miR-298-5p, mmu-miR-301b-3p, mmu-miR-302a-3p, mmu-miR-302b-3p, mmu-miR-302d-3p, mmu-miR-3064-3p, mmu-miR-3064-5p, mmu-miR-3065-5p, mmu-miR-3067-5p, mmu-miR-3082-5p,
mmu-miR-3083-5p, mmu-miR-3085-3p, mmu-miR-3089-5p, mmu-miR-3090-3p, mmu-miR-30e-5p, mmu-miR-3105-5p, mmu-miR-3110-5p, mmu-miR-329-3p, mmu-miR-339-5p, mmu-miR-344d-3p, mmu-miR-344e-3p, mmu-miR-3473b, mmu-miR-3473d, mmu-miR-34a-3p, mmu-miR-34a-5p, mmu-miR-34b-5p, mmu-miR-34c-5p, mmu-miR-350-3p, mmu-miR-361-5p, mmu-miR-362-3p, mmu-miR-362-5p, mmu-miR-380-3p, mmu-miR-3969, mmu-miR-410-3p, mmu-miR-412-5p,
mmu-miR-466f-3p, mmu-miR-466i-3p, mmu-miR-466q, mmu-miR-467b-5p, mmu-miR-467e-5p, mmu-miR-467f, mmu-miR-467h, mmu-miR-495-3p, mmu-miR-5110, mmu-miR-5125, mmu-miR-5127, mmu-miR-5135, mmu-miR-532-3p, mmu-miR-654-5p, mmu-miR-665-3p, mmu-miR-669c-3p, mmu-miR-669d-5p, mmu-miR-669f-3p, mmu-miR-674-5p, mmu-miR-692, mmu-miR-7078-3p, mmu-miR-709, mmu-miR-759, mmu-miR-804, mmu-miR-876-5p,
mmu-miR-93-5p
